Organism: Homo sapiens
Source: KEA3, Cheng.PPI library
Content: binding partners compiled by Cheng and colleagues

Interacting proteins (17):
ACTA1, ACTC1, ALK, CALM1, CAMK2G, CTTN, GRB2, HDAC4, MAPK3, MLC1, NCK1, PAK1, PAK2, PIK3R1, PRKCA, PRKG2, SRC

Kinase: MYLK (myosin light chain kinase)
